Eales disease
Homo sapiens, Enrichr library Rare Diseases AutoRIF ARCHS4 Predictions

Set type: genes associated with a disease
Resource: https://amp.pharm.mssm.edu/geneshot/

Genes (200):
OSCAR, CYBA, RHOG, MYO9B, MAP3K3, CHMP4B, STXBP2, NOD2, SEPTIN9, NCF1, UNC93B1, PPP6R1, SLC15A3, TMEM259, C5AR1, OGFR, SIPA1, PPM1M, SECTM1, FBRS, EFHD2, CXCR1, DNM2, TLR2, EHBP1L1,
TNFAIP2, EHD1, STAT6, NUCB1, SIRPA, VASP, TLR8, ZNF710, ADGRE5, ARHGAP27, ARAP1, TNIP1, AP5Z1, ZYX, ARHGAP30, CTSZ, RELB, SIGLEC9, MAPKAPK2, CSK, ABCA7, SMAP2, RIN3, GNB2, SBNO2,
IL17RA, NFAM1, TICAM1, TNFRSF14, AP5B1, MAN2B1, TFE3, RARA, SUN2, MAP3K11, PPP1R18, ZC3H12A, HLA-E, SIGLEC1, ARRB2, PPP1R9B, KLF13, PRKCD, APOBR, TMEM127, EML3, PSAP, NCF1C, FMNL1, UPF1,
PARP10, SH3BP1, PNPLA6, HELZ2, ARHGEF11, TYK2, MYO1G, RAB35, FGR, HLA-B, R3HDM4, RNF19B, ABCD1, SLC12A9, ITGAX, DENND4B, NADK, CSF2RB, COTL1, NCF4, AQP9, GRK6, LILRB2, HCLS1, MYO1F,
NFKB2, FCGRT, LYN, TFEB, IRF1, ELL, ABTB1, THEMIS2, DPEP2, DOK3, CTDSP1, ELF4, TYMP, NCF2, RXRA, TCIRG1, LRCH4, CEBPB, PLCB2, DHX58, MX2, XPO6, PIK3R5, TRAPPC14, ACSL1,
NCF1B, LILRB3, TLN1, GRINA, ADAM8, CD4, RAB5C, GAK, PTPN6, NBEAL2, CYTH1, MYD88, CORO1A, USF2, STX11, LITAF, PPP1R12C, TNFRSF1B, PTK2B, GRAMD1A, LSP1, BCL3, UNC13D, LGALS9, GPSM3,
LAPTM5, WAS, TNFRSF1A, TYROBP, ARHGEF2, IL10RA, GMIP, GRK2, ANAPC2, PRMT2IP, PILRA, FPR1, PML, ZDHHC18, PFKFB3, MVP, SQOR, VSIR, GNAI2, ARHGEF1, ISY1-RAB43, LRP10, HCK, ANXA11, RPS6KA1,
HLA-A, RELT, PLEKHO1, TOM1, GRN, STK40, ICAM1, NINJ1, ARHGAP4, TGFB1, LRRC25, ARHGAP45, MGAT1, IFNGR2, CYTH4, SHKBP1, GAA, LILRA6, PIM3, TAP1, SPI1, ALOX5, PLEKHO2, TRIM25, PLEKHM2
